Organism: Arabidopsis thaliana
Source: AGRIS AtRegNet (part 4 of 4)

DAP-seq targets, PMID 27203113, continued:
AT4G29370, SPS1, AT3G33530, VPS35C, CYP71B21, ILL1, AT5G19090, AT1G26940, RPS17, AT1G73490, AT2G04050, ZFP1, CNGC15, AT2G45500, NP3, AT1G58248, AT2G10050, AT5G22930, AT4G22620, AT4G37530, AT1G41840, CLA1, ML2, AT1G78500, ENT6,
AT3G13594, AT2G20320, AT4G08690, ENGase85A, AT2G47960, AT3G53190, AT2G39710, AT3G16350, RAD5, GSNAP, CIP1, AT5G15700, AT1G06980, SWEET9, CVL1, TYRDC, AT3G54410, MES7, AT1G33380, AT5G26673, AT4G13620, CHUP1, AT3G30219, AT1G11940, AT3G46901,
AT2G36370, ACR4, AT5G47730, MES11, TAS3b, AT2G42520, BRX-LIKE3, NSP5, RSZ22a, GRI, AT5G50310, DGS1, AT2G05920, AT2G33320, scpl28, IAA9, WOX4, AT1G29740, BTI2, BKI1, HEB1, AT5G57720, YSL8, AT3G41979, AT5G03430,
CIP8, AT1G01320, AT1G19530, STY17, SRF8, AT3G26950, AT1G69140, AT1G04480, HAC4, AT2G06985, AT1G63490, AT4G24015, TTL4, AT5G46850, AT3G48185, AT2G20100, ATG18G, GA20OX1, AT2G39240, AT5G02550, AT5G03495, AT1G55200, AT4G32930, AT1G28400, PPC3,
BRH1, AT2G22426, AT5G57100, VLN4, CTF7, EXPA10, Fes1A, U49.1, AT4G23432, AT1G78060, SKIP2, AT1G80520, SPP1, AT4G17940, AT5G43150, AT1G52825, AT1G18960, AXS1, ICL, XYP2, AT3G54570, AT1G01080, AT1G14190, NIP4;2, PIN1,
AT5G65920, ACO2, AT2G36720, AT1G61760, UBC11, SMO1-1, SQE3, FLP, AT3G57710, AT5G44306, TRM15, PSK5, AT4G36180, AT2G29010, RLK4, PAO5, IPK1, DGK2, AT1G63850, AT1G17940, FAS2, AT1G03590, CSLE1, AT4G07935, ATMPK13,
PGDH, NRPD1B, AT5G24210, AT1G24560, PHT1;8, AT5G01390, AT5G17410, AT3G14410, TPK1, KCS8, AT3G15740, AT5G19880, AT3G46810, AT1G48080, EDR1, AT4G35270, AT1G30090, AT1G21528, AT2G23720, ARI6, AT1G50380, AT1G78010, HOS1, TPS7, MIR160a,
AT1G67880, AT3G07810, AT5G20120, AT2G13431, HDG1, PERK8, AT2G39000, AT4G29980, HB34, AT3G57800, HB32, EOL1, SC3, AT5G23890, AT3G21100, AT5G48680, RAD9, AGL87, AT5G43960, Rap2.6L, VPS54, MYB3R-3, AT2G25910, AT2G17525, AT3G19470,
AT1G33860, AT5G47440, ASP2, AT3G42810, AT3G43780, AT1G71900, AT3G21710, AT1G51380, AT3G27330, AT1G07200, AT1G35780, AT4G33960, AT3G27950, CHR1, AT4G12290, AT5G60580, AT1G21960, AT1G04280, AT2G36710, NPGR2, AT1G61260, CIPK3, AT4G31620, AT5G11070, ATL4,
CSY3, AT5G46710, AT2G39851, AT3G57280, AT1G22030, AT5G30390, MAP2A, APRR6, PPC4, AT5G09300, AT3G15910, AT2G18570, bHLH093, AT1G17430, AT5G59470, AT3G49810, AT2G46810, GATA13, RTFL15, AT4G15720, SUS6, AT3G15090, AT1G22560, AT5G42570, AT5G51920,
CLL2, CPK13, AUG7, YUC3, AT2G07600, AT3G13225, TIC, BBX17, AT4G08260, ACT7, AT1G55265, AT4G25620, AT2G17920, AHL22, MYB43, AT3G33010, AT4G38260, CHR17, AT3G03855, RBL6, EPC1, AT1G05675, AT2G28315, MIR158b, AT2G24615,
AT5G13350, AT3G56600, CML11, AT4G32330, PSAO, AT5G25415, AT1G72690, AT1G38149, AT3G30280, AT3G30410, PSD1, ACR8, AT1G22490, AT2G18780, AT5G55380, AT1G29850, AT2G19582, LBD4, AT1G66235, AT1G12720, AT1G50450, MMT, AT5G23110, AT1G36050, AT2G10590,
AT3G62260, AT2G18630, AT5G23830, MES12, ARR6, LCR31, AT5G26300, AT4G33480, CYCD3;1, ATNTH1, AT1G27050, AT5G05365, AT2G36570, GAMT2, ACR10, AT5G10340, AT4G28100, AT2G35155, NRPD4, FLS6, AT5G37880, AT2G38330, ATHB-15, AT5G37070, AT1G64142,
NKS1, AT4G29950, AT1G56660, AT4G12280, AT3G26890, GATL7, KUF1, UGP2, ELF3, AT5G35995, HAM1, AT1G12015, AT3G05050, HB33, MIR472, LINC2, AT4G04925, AT1G61320, AT3G28980, AT1G72070, CLPB4, MBD7, UNE9, AT1G33680, PRIN2,
AT4G02540, AT1G58130, AT3G26511, LACS8, SOB3, AT1G74940, AT5G03140, AT2G22210, AT5G24200, AT1G53190, CLE42, AT3G01710, LCR30, AT1G33660, EXPB2, AT2G26390, AT5G66050, AT1G17830, AT5G16380, TRM31, AT4G22485, AT4G17700, AT3G21130, AT2G14190, AT3G47890,
AT3G20380, SDG25, ADS1, AT5G56380, AT3G45480, NRT1.5, AT5G30123, WRKY14, AT4G14746, AT5G13620, AT5G43870, RSL1, AT5G10750, B120, RAB1A, GA2OX7, AT1G78450, PAPP2C, AT1G80640, AT1G27190, AT4G08540, CLE8, NRAMP3, GLC, AT1G25500,
AT3G11880, AT5G47740, AT4G15690, AT2G03300, AT1G53050, AT2G11005, bZIP16, AT5G06330, AT5G01990, DAD2, AT3G46990, AT4G15056, AT4G20200, AT3G61610, AT2G47390, WRKY51, AT5G24620, bZIP58, AT4G19410, PDCB4, AT1G09170, AT2G44280, AT2G36440, AT1G44760, PP2-A8,
AT3G54760, AT1G23201, ASP4, CMPG2, ZFP8, AT3G07540, AT4G13263, GLR2.9, SFH3, AT4G25690, COBL11, LCR82, WOX11, AT5G42405, HA2, DREB2B, GPAT3, AT3G27050, CYP87A2, AT1G26270, AT5G47150, AT4G37250, AT5G01200, CLE2, AT1G21475,
IBR5, UMAMIT15, AT3G10116, AT3G52490, AT3G32904, ILL3, IQD5, CO, AT3G13910, AT1G68430, AT2G23300, GATA27, AT4G35733, SHS1, AT1G62690, HAT14, CLE5, TFIIB, AT1G45020, AT5G12060, AT1G68390, AT3G48195, SUVR5, AT5G25800, ARFB1C,
UBP18, ABCB9, AT5G57070, AT5G37476, AT5G63250, AT2G07716, SIM, AT5G44090, AT1G52320, AT1G61090, AT2G40590, TBL26, AT5G35860, AT2G04360, SMC6A, AT5G54210, AT5G63040, AT2G34200, NSH5, AARE, AT1G18270, PPL1, AT1G50325, AT4G00940, AT5G35810,
CCB1, AT3G29034, AT1G07135, AT3G05905, NAC090, AT1G48870, AT4G33060, AT5G32619, ABCC2, ABCB13, ZAT, AT4G14345, AT1G75580, AT3G51620, SEC8, AT1G50120, GGT1, AT1G42700, AT5G07400, XYL1, AT2G22600, AT2G37730, AT4G06594, At17.1, AT5G05960,
AT3G28550, HCF243, AT5G55070, AT4G09300, AT2G04680, AT4G00840, CKL6, BAT1, PMEPCRF, NEK5, HP6, AT2G01210, CMPG1, FMO GS-OX1, BUB3.2, HCT, AT3G43500, AT2G02900, ADA2A, AT1G55360, AT5G28642, BIP1, AT3G28280, AT2G13295, EXPA9,
NIK2, AT2G44304, MLO10, AT3G50123, AT5G54700, AT4G27560, AT5G65620, AT5G35910, AT4G30470, eEF-1Bb1, LHCB4.3, SAP, AT1G14340, AT3G44780, GALS1, AT1G15450, SLK2, SUA, MIR397a, TOR1, AT5G65580, BCA6, AT4G19060, AT4G22960, AT5G27220,
AT1G78260, AT4G30400, AT1G19000, AT1G59453, AT3G16530, AT1G69420, AT3G61700, SDH8, TMK1, AT5G01542, AT1G18720, AT2G18580, TBL22, AT1G21300, GGP1, AT5G66455, AT2G11970, AT4G02715, AT2G04470, OLEO1, AT4G13264, AT2G23690, BRXL1, AT1G22885, AT2G14630,
AT3G26800, AT3G05858, AT4G10480, AT1G17230, AT2G07687, AT1G03720, AT5G57330, AT1G49170, AT2G42030, AT4G12050, ATCHX1, AT2G25975, AT5G21900, AT5G51270, AT1G70470, ATL3, BETA-VPE, Hsp70-2, ASHH4, AT5G28765, AT1G64290, AT5G42280, OTS2, AT2G13500, AT1G24160,
AT1G11160, AT1G33170, AT1G34680, EMB3123, EXPA4, AT1G19880, AIM1, AT5G50900, AT5G38840, AT1G13230, AT5G67265, AT5G48175, AT2G33400, AT5G28865, AT5G53790, AT3G25630, AT2G36350, VAMP713, AT5G03460, AT5G20310, AT5G50290, OFP6, AT4G07890, AT5G41020, RLP7,
AT4G05170, SAR1B, AT1G47770, CDKC2, AT1G06137, AT2G38370, AT1G70280, AGL92, AT1G47340, ATAUX2-11, PYL12, AT3G28310, WAVE2, BRXL4, AOC3, SRFR1, AT3G04960, AT5G18490, AT3G21570, PP2-B4, AOAT2, GUS1, AT5G23760, SUT2, NOF1,
pPLAIIIbeta, WRKY62, OEP80, GSL05, FLA14, AT5G37160, PUM18, AT2G44360, RBL4, AT5G39471, AT2G15240, AT2G18180, AT4G21363, AT2G03490, AT3G58800, BLT, BBX18, TOC34, TAFII15, AT3G31910, TRFL8, FP6, CIPK26, AT2G26695, RPN8A,
AT1G09300, AT1G19470, AT3G04990, AT5G12950, AT4G01760, TPR1, BEE2, AT4G39360, AT1G20735, AT4G16490, NFU3, AT5G37790, AT3G62529, AT4G16447, AT5G12890, AT1G71110, FLK, PYR1, STY46, AT2G45360, AT4G29570, RAB7B, CKX6, AT5G24165, SHN1,
AT5G40595, SBH1, AT1G21320, WRKY70, AT5G54569, AT1G61360, AT1G19830, CYP97A3, RNS1, NRPB3, AT2G23060, GPK1, AT2G10160, PLC9, NRT2.4, AT5G01080, AT4G38050, AT4G29103, SK 11, LARP6a, CHLI2, AT3G02770, AT5G04980, AT2G01990, J8,
AT3G06962, MLH3, SFP1, emb1427, CKX7, AT2G26470, MBF1C, RABA1d, AT3G51290, AT3G02890, RIF10, AT4G28840, CBL2, AT5G25590, AT3G57010, ABCG21, LON1, AT3G29570, AT2G14790, AT5G49170, AT1G29240, AT2G05050, AT1G28920, ATCS, NHL2,
HDS, AT3G43572, AT1G45231, AT3G57450, HXK3, AT3G52748, PAP3, PUP2, AT2G02640, AT4G39753, AT1G63740, AT1G66173, AT3G05320, NLP7, AT2G05230, NRPD2A, AT3G20541, AT1G67365, AT1G48745, AT1G42310, EC1.2, CHX23, GSTF10, AT1G47380, AT5G09620,
MIR169b, AT5G10350, AIG2L, IRX14-L, AT4G08230, AT3G06545, GRP16, SRF7, AT1G32740, AT1G79980, AT5G15950, PAP2, GPAT5, AT3G29077, RRS1, GRP-3, AT5G20060, AT2G01023, AT4G17960, GATA3, AT3G06450, AT4G38825, AT5G14790, DMP2, CDC20.4,
AT5G29890, NHX5, AT1G29715, AT5G18250, EDA9, AT4G38410, HDG4, AT2G12870, AST56, RNR2A, WRI4, KT1, AT3G11964, AT1G19320, THO5, AT3G51050, AT5G06805, AT2G05985, AT3G12915, AT2G13590, AT3G54802, AT1G62420, GSL11, AT4G37110, AT2G15150,
SPP, PAP10, AT1G62760, AT2G01160, GC1, AT5G25270, AT5G14210, VIM5, AT5G01120, MIR159b, KNAT2, TFL1, AT5G63480, AT1G42390, LURE1.3, AT1G12070, LUG, PSBP-1, MBD02, AT1G67420, AT2G03790, AT3G16650, AT5G15790, AT3G29792, PSBW,
AT2G16630, AT1G70020, AT5G04610, AT3G30839, AT5G67200, AT3G59460, AT2G33160, PGK1, AT1G35745, AREB3, RAD23D, RHL41, AT3G23200, AT2G14420, AT5G61290, AT5G46660, HSP17.4, AT1G53180, AT3G60810, AT1G36660, EDA11, AT4G35720, GR1, AT5G45320, SERK2,
AT2G40620, AT1G68810, AT1G55820, FQR1, UMAMIT20, HVA22A, AT3G22961, MAN7, AT3G09375, NAC014, ARR15, AT2G39860, NDP1, SRO2, CHX27, AT3G28610, AT5G22390, AT3G01940, AT3G21390, ZW2, AT2G12340, WOX2, AT3G60580, UBC29, MES13,
ATS3, AT2G05760, AT5G63960, LCR50, HMGB6, AT1G17410, AT3G13950, AT4G14305, MIR862, AT4G20760, AT2G15160, EMB3011, PCL1, AT2G11320, AT5G01849, AT5G63180, AT1G76250, AT5G62950, AT1G63060, AT2G19572, BGLU42, LAC5, AT5G53090, AT2G36916, AGL67,
AT2G07420, SPS1F, AT2G42360, AT2G24030, AT2G32520, AUG2, FT, AT3G01690, AT5G22810, FAF4, CRT3, AT3G22970, AT2G14060, AT5G02760, AT5G02580, AT3G63480, AT1G19340, AT4G39160, AT4G36660, AT2G30220, IPT7, LTP12, MSBP1, ARFB1A, AT3G07260,
AT1G41760, AT3G42794, LUP1, MTO2, AT3G02250, AT1G47670, TRM17, AT2G23520, CDF1, AT5G38570, AT5G40450, AT2G20465, AT2G39795, AT5G58610, OFP9, AT2G12640, AT4G09040, ADAP, AT1G63835, AT1G70870, AT5G14160, C2, TGA6, TTG2, ACDO1,
AT4G17390, CB5-D, AT3G06070, AT5G40300, AT1G45160, AT4G11570, AT4G15953, RHA1A, ALDH3H1, FU, ACS8, AT5G24070, AGL16, AT4G36080, AT5G46310, scpl35, AT4G34450, LCR48, ATL43, AT2G43445, AT5G32569, AT4G14096, AT4G36945, AT4G15610, AT5G36080,
WRKY71, AT2G28970, AT3G47490, AT3G22415, AT1G17150, CLT3, AT5G03750, AT1G04330, AT3G12180, FKF1, KICP-02, AT2G23700, AT2G07790, AT3G01175, AT2G10537, AT4G35940, AT5G56040, RR2, AT1G25260, FNR2, AT1G11210, AT4G35910, AT1G72180, AT3G42316, AGG2,
AT2G31271, AT1G51970, AT1G49470, AT5G67050, AT2G07240, AT5G50350, AT5G57130, UBP26, AT1G62421, AT1G19010, AT2G31740, PWD, SPL12, AT1G27220, AT2G16560, AT4G24840, ECT5, PERK12, AT3G52500, PEX6, AT2G23680, AT3G49950, HCF164, AT2G31625, SULTR3;1,
AT3G16565, FDH, AKINBETA1, KCO3, AT4G01490, AtIPCS1, AT3G47030, EDL1, AT4G14730, ABCG37, AT3G58795, AT5G11470, AT5G15140, RTFL6, AT2G33520, COX15, AT2G13840, XTH8, AT1G49370, NUC, AT5G06360, SYTD, AT2G44510, AT4G40011, GLYI8,
HDG3, SPL4, AT5G26617, AT1G77150, BAC2, CML30, AT5G49870, AT1G79480, PUT4, AT5G63260, AT4G04230, AT5G19640, CYCA2;1, AT1G36230, AT1G76994, NHL3, AT5G04600, AT2G03370, AT2G02430, GSTU20, AT3G55677, NHX1, AT4G03010, MIR399a, RID3,
MLP31, COB, AT1G30660, AT5G15815, UGT78D3, AT3G56277, ENODL9, AT3G21340, AT3G30393, SADHU5-2, AT2G32710, AT3G59570, PHT4;2, AT1G27210, AT5G53830, MIR160b, CYP705A4, AT1G71410, AT5G65590, AT2G21300, AT3G23700, OBP3, AT2G31335, AT2G15870, HINT 2,
AT5G17980, TRH1, AT5G22120, CFM2, BTR1L, AT5G18720, AT4G29930, AGF2, AT2G37220, AT1G62250, LAP3, BT2, AT1G25230, AT3G52800, AT5G62620, KTF1, CZF1, U3B, AT2G41020, AT4G02465, ZIP2, AT2G41050, RBP45B, HDA15, AT5G28890,
AT5G19510, AT2G14900, AT1G80831, PIP2;8, AT4G37660, AT1G42980, AT2G33170, AT3G55890, AT5G18260, AT3G44171, GC5, AT4G29100, ATM2, AT3G11860, PCK1, AT1G76870, AT1G07990, SADHU2-1, UPL1, PIRL8, CYP735A2, AT4G18380, AT2G43120, AT3G19460, AT5G63190,
AT5G11140, AT5G51510, AT4G03200, AT1G58037, AT5G28200, EMB3144, KCS5, AT3G60320, AT5G39850, AT5G52050, SGB1, AT1G78265, BLH5, SDR2, NHL25, AT5G41740, NLA, MS5, RBP47B, NADP-ME3, D27, AT3G17270, PP2-A12, AT5G13370, GYRA,
AT1G30940, ATRX, PTAC4, RPL, AT1G65050, AT1G14630, AT3G20930, DIN2, AT3G44440, MMH-1, AT5G47800, AT3G28850, AT3G33163, AT3G19800, AT1G14040, STP4, STZ, AT1G23170, PEL1, AT1G08050, AT3G24110, NRS/ER, AT3G30841, AT2G28625, AT1G72950,
AT3G12640, AT4G10990, AT2G18150, AT2G23142, PARC6, IDD14, PDLP2, AT2G35613, RSL2, LPP4, GLUR2, GH9C3, AT1G51745, AT1G59550, VAD1, UCP2, AT4G00350, NRPB8B, AT4G36925, AT1G35200, AVA-P1, AT5G53960, AGG3, AT5G01320, AT5G42655,
AT5G47790, AT4G33980, AT5G49260, SARK, FBP, NAC096, AT1G02260, AT3G32475, TLP3, HDG12, MUM2, LCR3, AT1G25430, SCRL23, UCP5, AT3G06530, AT3G25610, AT3G19890, AT2G18070, AT5G41060, ERF-1, AT5G02590, AT5G24610, LACS3, AT1G43502,
MGT7, PPC2, AT5G53750, AT2G15012, SHM7, TET5, PIRL4, AGL18, AT3G21410, DRNL, AT1G22110, AT2G28360, AT5G45790, XCP1, AT2G28810, ArRABA1h, AT1G25240, CSA1, AT3G13990, AT1G62660, AT3G42621, LACS9, HEC1, CRY3, AT3G31360,
GRF11, GA3OX4, RPS6, TCP3, AT2G16730, AT2G44330, AT1G62120, VPS24.2, NEK3, CRF11, AT2G24420, AT3G44610, MLO12, AT5G54410, AT3G62010, AT1G23980, SDR1, AT2G28320, AT1G78480, AT4G26980, AT2G24110, AT2G24140, AT4G03590, AT1G44920, CLE17,
AT1G12180, MRH2, PHL1, AT1G68970, CYP97B3, AT3G42940, RUL1, RGE1, AT5G62420, AT4G33690, AT1G73020, AT4G30100, AT4G30940, AT4G00880, AT3G48570, AT1G66360, PHT1;1, MYR1, AT3G12830, ADC2, GRF5, MYB2, AT4G07967, WRKY48, AT5G16200,
IDL3, AT4G23730, SOT7, AT4G15053, AT2G02210, AT5G43410, AT1G75920, AT5G61720, AT5G24316, ACHT4, AT1G26921, AT3G16660, IAR4, AT4G07666, AT3G49520, AT2G04675, AT5G25625, AT1G10120, AT3G16370, AT1G72720, AT4G20095, AT1G38140, AT5G28637, AT2G34240, AT5G22070,
SVL2, AT1G73620, AT2G10614, AT5G53880, AT4G38215, NRT1.9, AT1G79640, ARF18, AT4G08176, ARL2, DJ1A, AT1G35183, AT5G03830, RFL1, PRMT7, VIP5, GYRB2, AT4G09770, AT5G15070, AT5G64342, AT3G43144, AT2G24360, MIR858a, AT3G03700, MYB55,
MRN1, THY-1, CYCB1;3, AT3G07690, AT1G23040, AT4G07696, AT1G65150, CYCD3;2, AT5G26620, HCF106, AT2G34000, AT1G61240, AT5G24190, YUC10, SMT2, AT4G28300, EBS3, AT2G40120, MAPR3, AT3G44605, AT5G03580, AT2G25800, AT2G33620, AT1G12020, RGXT3,
AT2G04070, HAOX2, AT1G77060, AT2G25430, AT1G36320, PRX52, AT2G19930, PHYB, AT2G37100, AT1G19430, AT1G70750, AT5G38760, CYP94D2, AT3G03000, AT3G47590, BPC3, EMB2794, GA20OX3, MRL1, MMZ2, AT3G54460, CYP51G1, AT3G22530, PMT5, ROPGEF8,
AT3G25725, AT1G53560, AT3G42130, PGM, AT2G13990, AT4G26790, AT3G05900, AT3G61330, AER, AT5G47420, PC1, STT3A, SAT32, RUS6, AT2G24800, CBSX6, PRL1, AT4G29750, AT2G20440, ORP1C, AT5G15240, AT1G77750, AT2G47830, AT1G63200, AT5G28280,
AT3G14205, AT5G66580, AT2G13110, HUB1, GRV2, AT1G23770, AT4G16720, AT2G07521, ORP2A, AT5G12930, AT5G35344, DEG6, QUL2, AT2G39170, AT4G22758, AT3G29633, TBL13, PIP1C, AT3G44450, AT4G04200, HRS1, AT5G53420, AT1G23940, AT1G78520, ABCB22,
GSTU12, AT5G50120, AT2G19460, GASA4, AT5G08480, AT2G02103, BBX13, AT4G23520, SGP2, BARS1, AT2G02060, AT3G47250, AT2G01800, RUG1, AT1G31310, AT2G16860, CNGC18, CRK2, PGI1, AT5G22730, KLCR2, UFO, CYP708A2, AT2G03630, FLA1,
AT3G02070, AT5G45220, AT5G47950, AT2G35850, AT2G02490, AUX1, AT1G52820, ATSUV3, DPA, SUR1, AT1G02460, IQD3, DCP2, AT5G42250, FRB1, DOF2, AT4G39150, AT4G36430, AT1G32650, AT2G47250, IAR3, AT3G32036, AT5G23240, AT4G03340, AT3G15518,
PUM17, AT5G09461, RGXT1, GATA20, MSL5, ORP4C, SWEETIE, SYP52, AT3G59930, AT5G65240, APK1A, AT1G36970, SRT1, AT2G47440, AT2G21310, LHT7, AT2G31010, BOB1, MRPL11, AT4G26950, GH9A3, AT3G57200, AGD4, EDS5, DCL4,
FWA, ALD1, AT2G14950, AT1G15430, LpxB, AT3G11590, SK8, HPT1, AT4G03940, UMAMIT11, AT2G46690, AT1G28070, AT4G15242, AT2G16940, AT4G10845, CSLA11, AT5G24970, AT1G63920, FAP2, AT1G02890, AT2G40400, AT1G19480, AT5G66560, GSR2, AT1G43270,
AT1G23070, AT5G29054, AT1G13920, AT5G28052, NPSN13, AT1G22700, AT5G29807, AT5G06480, AT3G06240, PDR2, EIF4A-2, HB1, GATA23, GH9B8, RHA1, AT5G58330, AT4G10060, AT5G63168, MYB4, AT5G63550, AT1G53330, AT5G55800, AT4G25410, AT5G61490, SCE1,
CEN2, NAS4, AT5G03230, ELF4-L3, AT1G08315, AT5G58000, PES2, PDAT, MYB19, AT5G11360, UBP19, AT1G64880, EEL, ELF4-L2, AT1G42480, AT1G76954, MSRB9, iqd33, AT1G33950, AHL18, AT3G30187, AT4G33040, AT3G27400, CYP78A8, AT3G07300,
AT5G17600, AT1G28580, CSLA10, AT2G39950, AT1G10090, AT4G29070, MYB102, SWEET8, AT3G21610, ALE2, AT3G42178, MES14, AT5G62800, AT5G62865, AT1G10095, AT1G13310, AT3G53950, AT5G39910, CYP709B1, AT3G18500, AT5G11410, TLP11, BGLU19, ATMS1, WRKY15,
GONST2, NTT, AT4G01180, GSTL3, AT1G33480, AT4G08120, PLDALPHA3, TPPE, AT5G53410, RABA2c, SNF7.2, HEME2, GTG2, MYB62, AT1G45207, AT3G50550, AT1G73390, AT5G44565, AT1G12080, AT5G12420, AT1G56620, AT1G50603, AT2G04750, AT3G29110, AT3G44940,
AT1G15840, AT4G10890, WRKY65, AT2G19530, AT1G52600, AT1G36730, AT1G09980, AT1G32172, NAC061, AT4G07031, TRM21, AT1G63520, AT3G54390, AT4G23120, AT5G01715, TOP3A, AT4G39040, AT3G62422, AT1G13670, ELO3, AT3G51720, AT4G09160, GulLO6, AT3G44800, AT5G44820,
AT1G33260, AT3G30837, DCL3, IQD1, AT4G34540, AT1G62880, AT1G67870, ZAT11, GLDP1, GRF9, SPK1, CYP71B36, AT3G08620, AT1G53640, MSH6, LEC2, ABCG22, AT3G57500, AT2G05780, TET14, AT3G02820, AT1G77930, AT5G39230, AT5G18065, AT3G56610,
PSK4, AT4G09462, AT3G23910, AT5G22560, CYP707A3, SUT4, AT4G37570, AT3G56810, AT5G33285, HK5, AT4G22860, AT2G11165, ABCI11, PUR2, NAGS2, AT4G24820, AT4G18810, AT2G01020, AT3G48235, AT5G60260, AT2G44430, AT3G42220, FLA12, CLE9, AT3G01750,
AT1G22910, PAD3, AT5G10730, AT4G33760, CLE25, AT3G13480, AT2G31080, AT4G37850, GPX5, AT4G35110, AT5G12460, SNL2, AT5G40060, AT1G52610, AT5G28040, DFL1, SEC1A, AT3G02640, ATVPS33, AT3G23970, AT2G44920, AT1G10750, RL2, scpl22, ACA1,
UGT75B1, AT2G45630, EXPA6, scpl46, AT4G08967, AGP9, AT3G21295, ABIL2, AT5G67290, AT3G17490, ZIP5, AT5G43680, AT3G30580, FAC1, AT5G19095, AT5G43200, AT3G48131, PECT1, AT3G28243, AT4G29200, AT2G30700, AT1G55615, RNS3, AT2G23440, AT1G06590,
NDPK2, AT1G25472, PKR2, AT1G72340, AT3G04545, HAI2, AT4G10030, AT1G74510, AT5G56840, AT1G69030, AT5G43745, AT5G39600, AT1G07175, AT1G75394, AT5G02440, AT4G37380, PRE5, AT5G24740, ABCB19, AT5G26233, MYB3, AT5G49700, AT5G40155, AT3G59660, PSY1R,
AT5G62080, MLO8, AT4G35530, AT1G76800, AT3G54940, AT5G10290, AT3G44400, AT5G07040, F8H, ACT12, TFL2, MIR158a, RGL2, AT4G09170, AT1G26730, AT1G68920, AT4G21902, AT1G02750, ATIM, AT1G61910, AT5G47180, AT4G32420, AT2G38250, AT5G06130, AT3G19085,
AT5G11130, PGA4, AT1G38185, AT4G31260, PCR2, AT5G53680, AT4G11440, AT1G72010, AT2G39210, AT2G28540, PRK5, AT3G14172, AT1G42470, MPK7, AT2G18770, AT5G39410, AT5G27930, C/VIF1, PROPEP2, AT5G15610, AT5G49525, AT4G03823, AT2G05294, AT3G28685, IAA11,
MAP2B, AT1G05785, AT4G04745, AT2G34800, AT5G44170, AT4G16140, AT4G20310, AT5G28760, AT1G28510, ECT11, AT3G53320, AT3G42148, AT4G29550, NPQ7, AT2G04340, AT2G45590, BPA1, NUDX25, ERF4, AT5G29560, PPC1, AT4G37445, MCM5, HSFA6B, AT4G04655,
AT1G06360, AT2G30650, AT4G38660, AT1G65920, AT1G68350, AT4G39170, AT1G49590, AT2G13469, AT5G49860, CYP71B29, AT3G28956, UGT71C3, AT5G03905, AT5G09450, AT2G28570, AT3G58080, HIK, ZIGA4, CEP3, AT1G49050, OVA9, AT1G50920, GulLO4, MIR169f, AT3G45430,
AT5G19250, AT5G36015, AT1G11950, MYB40, AT5G14610, ACD5, AT5G06970, MIR825, CLE41, AT5G35495, TPPJ, AT5G35945, AT1G76770, NIP3;1, AT5G56530, AT3G11230, AT1G74320, MPK12, AT1G20550, MP, PHB7, WNK9, AT3G53170, AT4G17998, AT1G12500,
AT5G50020, AT4G09950, AT4G21910, AT5G25280, LSM1B, AT1G04300, APR2, HAI3, XTH28, AT5G01660, AT1G21800, AT3G28925, AT4G03420, ABCC11, G6PD1, DPBF2, SQE6, DG1, NAC3, CRF2, AT3G21338, AT2G27770, AT4G16141, PG1, AT5G39090,
PEX12, AT1G80280, SCL30, AT3G10180, WRKY20, AT5G35932, ATG8F, AT3G21040, ATL5, AT3G42792, PME1, NIMIN1, GolS4, AT1G68140, AT2G32240, AT1G16310, AT4G28080, AT5G01010, AT3G42796, AT4G11950, AT5G49120, EXL2, RHA1B, AT2G37975, AT5G57340,
XK-2, NAC045, AT1G27640, AGL42, APC8, AT3G28830, AT5G32654, AT2G36430, PRP4, bZIP5, UBA1A, AT1G35370, AT3G51140, AT1G06810, AT1G36750, AT5G01175, LEJ2, AT5G43560, AT4G05080, AT3G62900, AT3G55960, AT5G36990, ISA3, TES, AT2G46380,
AT4G22415, AT3G06180, emb1129, AT3G27040, AT2G38260, AT1G18030, AT3G09032, CSI1, AT1G29030, AT3G56275, ATPMEPCRD, RLP38, AT4G34770, AT5G29033, RUS4, FOA1, AT1G04990, AT5G04310, MPK9, AT3G07310, RGF3, AT4G18630, GRF3, AT4G04600, NAC027,
SUVH1, AT3G20800, emb2731, AT3G01310, AT3G25590, CYP90D1, AT1G47790, AT5G41450, IAA14, AT1G34330, AT3G22723, AT5G13560, AT2G29995, ABCA1, AGL34, AT3G14200, RSW3, AT1G62301, ATXR6, FBA4, AR791, AT1G13970, EMB2763, ATMYC1, ALPHA DOX2,
BGLU25, AT1G01830, AT5G20670, PROPEP3, AT1G11960, AT3G17500, AT3G16060, EMB2785, FIB4, AT3G47370, AT2G05803, PUM12, AT4G37690

Transcription factor: AT1G29160
